Gene list: Longevity
Species: Homo sapiens
Database: Enrichr library DisGeNET
Set type: genes associated with a disease
Resource: https://www.disgenet.org

Genes (30):
- IL6 (interleukin 6)
- TLK2 (tousled like kinase 2)
- HYKK (hydroxylysine kinase)
- SYBU (syntabulin)
- CADM2 (cell adhesion molecule 2)
- CYP51A1 (cytochrome P450 family 51 subfamily A member 1)
- WRN (WRN RecQ like helicase)
- NRDE2 (NRDE-2, necessary for RNA interference, domain containing)
- SULT1C3 (sulfotransferase family 1C member 3)
- CARINH (colitis associated IRF1 antisense regulator of intestinal homeostasis)
- CSMD1 (CUB and Sushi multiple domains 1)
- ENTREP2 (endosomal transmembrane epsin interactor 2)
- SUSD3 (sushi domain containing 3)
- FAM13A (family with sequence similarity 13 member A)
- HLA-DPB2 (major histocompatibility complex, class II, DP beta 2 (pseudogene))
- ANKRD20A9P (ankyrin repeat domain 20 family member A9, pseudogene)
- MIR2052HG (MIR2052 host gene)
- APOE (apolipoprotein E)
- TCF19 (transcription factor 19)
- RIMBP2 (RIMS binding protein 2)
- LINC02227 (long independently transcribed non-coding RNA 2227)
- MYEOV (myeloma overexpressed)
- MFRP (membrane frizzled-related protein)
- LINC01924 (long independently transcribed non-coding RNA 1924)
- TTC6 (tetratricopeptide repeat domain 6)
- TOMM40 (translocase of outer mitochondrial membrane 40)
- LHFPL6 (LHFPL tetraspan subfamily member 6)
- GPC5 (glypican 5)
- ZNF704 (zinc finger protein 704)
- ECHS1 (enoyl-CoA hydratase, short chain 1)
